Organism: Homo sapiens
Source: Probes & Drugs

Targets (7):
- SIGMAR1 (sigma receptor chaperone 1): biochemical pActivity 6.04
- RORC (RAR related orphan receptor C): biochemical pActivity 5.55
- CYP3A4 (cytochrome P450 family 3 subfamily A member 4): biochemical pActivity 5.8
- HTR2B (5-hydroxytryptamine receptor 2B): biochemical pActivity 6.18
- GRM1 (glutamate metabotropic receptor 1): biochemical pActivity 7.8
- MAPT (microtubule associated protein tau): biochemical pActivity 5.2
- LEF: biochemical pActivity 6.1

Compound: YM-298198
